PIKFYVE (Homo sapiens): relations recorded in curated interaction databases

PIKFYVE interacts with ANK1 (IntAct/BioGRID) [PMID 28514442, 33961781]; APP (BioGRID) [PMID 21832049, 26125944]; ATG16L1 (BioGRID) [PMID 37689310]; ATG9A (BioGRID) [PMID 34369648]; BCL6 (BioGRID) [PMID 16147992]; CAPZB (BioGRID) [PMID 35271311]; CBX5 (BioGRID) [PMID 26157143]; CDK5 (BioGRID) [PMID 28637746]; CFTR (IntAct) [PMID 36012204]; ESD (BioGRID) [PMID 35271311]; FIG4 (IntAct/BioGRID) [PMID 26186194, 28514442, 32583743, 33961781, 35271311]; GBF1 (BioGRID) [PMID 31519766]; GTPBP3 (BioGRID) [PMID 33961781]; H3C1 (BioGRID) [PMID 26157143]; H3C10 (BioGRID) [PMID 26157143]; H3C11 (BioGRID) [PMID 26157143]; H3C12 (BioGRID) [PMID 26157143]; H3C2 (BioGRID) [PMID 26157143]; H3C3 (BioGRID) [PMID 26157143]; H3C4 (BioGRID) [PMID 26157143]; H3C6 (BioGRID) [PMID 26157143]; H3C7 (BioGRID) [PMID 26157143]; H3C8 (BioGRID) [PMID 26157143]; LAMP2 (BioGRID) [PMID 34079125]; LAMP3 (BioGRID) [PMID 34079125].
PIKFYVE interacts with LAMTOR1 (BioGRID) [PMID 34079125]; LCAT (BioGRID) [PMID 26195816]; MIR140 (BioGRID) [PMID 28431233]; NBEAL2 (IntAct) [PMID 29187380]; NEURL4 (IntAct) [PMID 29426014]; NPM1 (IntAct/BioGRID) [PMID 30021884]; NPTN (BioGRID) [PMID 33961781]; NTRK1 (BioGRID) [PMID 25921289]; OCIAD1 (BioGRID) [PMID 32877691]; PTCH1 (BioGRID) [PMID 26885983]; RAB4A (BioGRID) [PMID 34079125]; RAB5A (BioGRID) [PMID 34079125]; RAB7A (BioGRID) [PMID 34432599]; RAB9A (BioGRID) [PMID 34079125]; RABEPK (BioGRID/HPRD) [PMID 14530284]; RAC1 (BioGRID) [PMID 31871319]; RARA (BioGRID) [PMID 30021884]; RHOF (BioGRID) [PMID 31871319]; RNF31 (BioGRID) [PMID 27545878]; TGOLN2 (IntAct/BioGRID) [PMID 29568061]; TIMM23 (IntAct/BioGRID) [PMID 28514442]; TIPARP (BioGRID) [PMID 35439318]; TOP3B (BioGRID) [PMID 35748872]; TRIM25 (BioGRID) [PMID 29117863]; TRIM67 (BioGRID) [PMID 36215168].
PIKFYVE interacts with VAC14 (IntAct/BioGRID) [PMID 19037259, 25416956, 28514442, 29892012, 33961781]; VIRMA (BioGRID) [PMID 29507755]; VPS33A (BioGRID) [PMID 29778605]; WDR83 (IntAct/BioGRID) [PMID 26186194, 28514442, 33961781].
PIKFYVE is in a complex with FIG4 (CORUM) [PMID 26405034]; SNCAIP (CORUM) [PMID 26405034].